Organism: Homo sapiens
Source: TransmiR v3, literature

Repressed microRNAs (3):
- hsa-mir-122: PMID 23703729
- hsa-mir-200c: PMID 25791170
- hsa-mir-30d: feedback loop; PMID 26432290

Transcription factor: NCOR1 (nuclear receptor corepressor 1)
